Organism: Homo sapiens
Source: DisGeNET, all sources
Class: Finding

Score 0.1 to 0.3 (14):
FGFR1, FGFR2, NFIX, POR, PTH1R, RECQL4, PTDSS1, SETBP1, SOST, POLR1D, FAM20C, SALL4, FRAS1, SCARF2

Disease: Choanal stenosis
UMLS: C0584837
